Organism: Homo sapiens
Source: Probes & Drugs

Targets (16):
- ALDH1A1 (aldehyde dehydrogenase 1 family member A1): biochemical pActivity 4.7
- ALOX12 (arachidonate 12-lipoxygenase, 12S type): biochemical pActivity 4.85
- CYP1A2 (cytochrome P450 family 1 subfamily A member 2): biochemical pActivity 4.8
- CYP2C19 (cytochrome P450 family 2 subfamily C member 19): biochemical pActivity 5.65
- CYP2C9 (cytochrome P450 family 2 subfamily C member 9): biochemical pActivity 5.35
- CYP3A4 (cytochrome P450 family 3 subfamily A member 4): biochemical pActivity 4.85
- GAA (alpha glucosidase): biochemical pActivity 4.5
- GLA (galactosidase alpha): biochemical pActivity 4.45
- HPGD (15-hydroxyprostaglandin dehydrogenase): biochemical pActivity 5.5
- HTT (huntingtin): biochemical pActivity 4.45
- IMPA1 (inositol monophosphatase 1): biochemical pActivity 4.9
- KDM4E (lysine demethylase 4E): biochemical pActivity 4.5
- KMT2A (lysine methyltransferase 2A): biochemical pActivity 5.9
- MAPT (microtubule associated protein tau): biochemical pActivity 4.7
- MEN1 (menin 1): biochemical pActivity 5.9
- NPSR1 (neuropeptide S receptor 1): biochemical pActivity 5.0

Compound: PD232603
